Gene set: AMFR
Species: Homo sapiens
Database: Enrichr library BioPlex 2017
Set type: proteins that physically interact with the named protein or belong to its complex
Resource: http://bioplex.hms.harvard.edu/

Genes (10):
SLC13A2 ENTREP3 SLC17A2 KCNC4 HSD17B3 ATG9A ZNRF4 SLC45A2 HTR3E GLRA2
